Eosinophil:Sinonasal Mucosa
Homo sapiens, Enrichr library CellMarker Augmented 2021

Set type: marker genes of a cell type
Resource: http://biocc.hrbmu.edu.cn/CellMarker/

Genes (98):
AIF1, APOBR, ARHGDIB, AZU1, BIN2, BTK, C11orf21, CCL23, CCRL2, CD244, CD300A, CD33, CD52, CD53, CD69, CD84, CEBPE, CLC, CSF2RB, CTSG, CXorf65, DOCK2, DOK2, ELANE, EPX,
FERMT3, FES, GAB3, GATA1, GFI1B, GMFG, GNA15, GPR84, HBBP1, HBD, HCLS1, HCST, HDC, ICAM4, IGLL1, IKZF1, IL2RG, KLF1, LAIR1, LAPTM5, LAT2, LCP2, LGALS9, LST1, LYL1,
MCEMP1, MPO, MS4A3, MYO1G, NCF4, NCKAP1L, NFE2, NRROS, OSM, P2RX1, PARVG, PIK3CG, PIK3R6, PLEK, PRAM1, PRG2, PRG3, PRSS57, PRTN3, PTPN7, RAB44, RAC2, RETN, RHAG, RNASE2,
RNASE3, SAMSN1, SERPINB10, SIGLEC12, SIGLEC17P, SIGLEC22P, SIGLEC6, SLC43A3, SPI1, SPN, SPNS3, SPTA1, SRGN, STAP1, STAT5A, SUCNR1, TMC8, TREML2, TRPC2, TSPAN32, TYROBP, VAV1, WAS
